Organism: Homo sapiens
Source: Harmonizome dataset GO Biological Process Annotations 2025
Set type: biological process
Association: gene-biological process associations from curated gene annotations
Measurement: association by literature curation

Genes (41):
- HMGA2 (high mobility group AT-hook 2)
- BCL3 (BCL3 transcription coactivator)
- NFIB (nuclear factor I B)
- CEBPG (CCAAT enhancer binding protein gamma)
- EDF1 (endothelial differentiation related factor 1)
- SP100 (SP100 nuclear body protein)
- IFI16 (interferon gamma inducible protein 16)
- RSF1 (remodeling and spacing factor 1)
- SUMO4 (small ubiquitin like modifier 4)
- ZBTB7A (zinc finger and BTB domain containing 7A)
- ILRUN (inflammation and lipid regulator with UBA-like and NBR1-like domains)
- EGF (epidermal growth factor)
- LEF1 (lymphoid enhancer binding factor 1)
- LOC102724023 (glutamine amidotransferase class 1 domain containing 3B)
- IGF1 (insulin like growth factor 1)
- NME1 (NME/NM23 nucleoside diphosphate kinase 1)
- TFAP4 (transcription factor AP-4)
- DOT1L (DOT1 like histone lysine methyltransferase)
- TXN2 (thioredoxin 2)
- MDFI (MyoD family inhibitor)
- MMP9 (matrix metallopeptidase 9)
- SUMO2 (small ubiquitin like modifier 2)
- SMOX (spermine oxidase)
- CSNK2B (casein kinase 2 beta)
- CPNE1 (copine 1)
- HJURP (Holliday junction recognition protein)
- HMGB1 (high mobility group box 1)
- RNF220 (ring finger protein 220)
- ZC4H2 (zinc finger C4H2-type containing)
- PLAUR (plasminogen activator, urokinase receptor)
- KDM1A (lysine demethylase 1A)
- PYHIN1 (pyrin and HIN domain family member 1)
- JUN (Jun proto-oncogene, AP-1 transcription factor subunit)
- HABP4 (hyaluronan binding protein 4)
- GZMA (granzyme A)
- FOXC1 (forkhead box C1)
- E2F1 (E2F transcription factor 1)
- NGF (nerve growth factor)
- SIRT2 (sirtuin 2)
- SUMO1 (small ubiquitin like modifier 1)
- SKI (SKI proto-oncogene)

Set: regulation of DNA binding
Any process that modulates the frequency, rate or extent of DNA binding. DNA binding is any process in which a gene product interacts selectively with DNA (deoxyribonucleic acid). (Gene Ontology, GO_0051101)
Link: http://amigo.geneontology.org/amigo/term/GO:0051101
